Gene list: Human alphaherpesvirus 3 ribonucleotide reductase subunit 2 (gene: ORF18)
Species: Homo sapiens
Database: Enrichr library Virus-Host PPI P-HIPSTer 2020
Set type: human proteins that interact, or are predicted to interact, with a virus or viral protein
Resource: http://phipster.org/

Genes (36):
FTHL17 ATM HSPA5 UBC YWHAZ EZR TNNI1 ABL1 UBD RRM2B MSN YWHAE ITGA4 GRB2 FTL YWHAQ STAT3 BAG3 SRC YWHAG ESR1 APP RRM2 YWHAB SPTA1
SGTA YWHAH CTNNB1 SFN CUL3 PSMD1 EP300 STAT1 FTH1 HSPA4 BRCA1
